Relations of Homo sapiens SERBP1 in MSigDB transcription factor motif sets, through Pathway Commons

SERBP1 has its expression controlled by AR; ARNT; DDIT3; E2F1; FOXO4; GABPB1; MAX; MEIS1; MYC; MYOD1; PAX2; PTF1A; SP1; TCF3; TFDP1; YY1.